Organism: Mus musculus
Source: miEAA, GO Annotations indirect mature

microRNAs (201):
mmu-miR-5135, mmu-miR-186-5p, mmu-miR-7b-5p, mmu-miR-335-3p, mmu-miR-342-3p, mmu-miR-706, mmu-miR-3072-3p, mmu-miR-1894-3p, mmu-miR-709, mmu-miR-758-3p, mmu-miR-10b-5p, mmu-miR-1933-3p, mmu-miR-101a-3p, mmu-let-7d-5p, mmu-miR-194-5p, mmu-miR-27b-3p, mmu-miR-298-5p, mmu-miR-378a-3p, mmu-miR-5101, mmu-miR-134-5p, mmu-miR-1930-5p, mmu-let-7a-5p, mmu-miR-5114, mmu-miR-3082-5p, mmu-miR-291a-5p,
mmu-miR-3064-5p, mmu-miR-122-5p, mmu-miR-146a-3p, mmu-miR-24-3p, mmu-miR-301b-3p, mmu-miR-23b-3p, mmu-let-7f-5p, mmu-miR-668-3p, mmu-miR-673-5p, mmu-miR-377-3p, mmu-miR-139-5p, mmu-miR-434-3p, mmu-miR-375-3p, mmu-miR-409-3p, mmu-miR-294-3p, mmu-miR-3074-1-3p, mmu-miR-3112-5p, mmu-miR-3968, mmu-miR-3073a-5p, mmu-miR-295-3p, mmu-miR-466i-5p, mmu-miR-3473c, mmu-miR-29c-3p, mmu-miR-16-5p, mmu-miR-133a-3p,
mmu-miR-15a-5p, mmu-miR-202-3p, mmu-miR-1894-5p, mmu-miR-1961, mmu-miR-3470b, mmu-miR-669n, mmu-miR-466l-3p, mmu-miR-574-5p, mmu-miR-673-3p, mmu-miR-470-5p, mmu-miR-148b-3p, mmu-miR-3058-5p, mmu-let-7b-5p, mmu-miR-1199-5p, mmu-miR-363-5p, mmu-miR-3066-5p, mmu-miR-509-5p, mmu-miR-181d-5p, mmu-miR-370-3p, mmu-miR-105, mmu-miR-5125, mmu-miR-669b-5p, mmu-miR-759, mmu-miR-302b-3p, mmu-miR-503-5p,
mmu-miR-27a-3p, mmu-miR-125a-5p, mmu-miR-1195, mmu-miR-3074-5p, mmu-miR-433-3p, mmu-miR-376b-3p, mmu-miR-713, mmu-miR-5127, mmu-miR-324-3p, mmu-miR-1970, mmu-miR-291a-3p, mmu-miR-448-5p, mmu-miR-3069-3p, mmu-miR-453, mmu-miR-1896, mmu-miR-203-3p, mmu-miR-199a-5p, mmu-miR-466i-3p, mmu-miR-146a-5p, mmu-miR-466d-5p, mmu-miR-329-3p, mmu-miR-486b-5p, mmu-miR-98-5p, mmu-miR-185-5p, mmu-let-7i-5p,
mmu-miR-1968-5p, mmu-miR-3059-5p, mmu-miR-466g, mmu-miR-29b-3p, mmu-miR-466k, mmu-miR-3110-5p, mmu-miR-181c-5p, mmu-miR-1224-5p, mmu-miR-148a-3p, mmu-miR-1941-5p, mmu-miR-466n-5p, mmu-miR-181b-5p, mmu-miR-542-3p, mmu-miR-1950, mmu-miR-3085-3p, mmu-miR-599, mmu-miR-224-5p, mmu-miR-26a-5p, mmu-miR-21a-5p, mmu-miR-1194, mmu-miR-466f-5p, mmu-miR-592-5p, mmu-miR-152-3p, mmu-miR-296-3p, mmu-miR-3967,
mmu-miR-144-3p, mmu-miR-466l-5p, mmu-let-7c-5p, mmu-miR-290a-5p, mmu-miR-3095-3p, mmu-miR-291b-5p, mmu-miR-1a-3p, mmu-miR-3475-3p, mmu-miR-489-3p, mmu-miR-3473d, mmu-miR-3102-3p, mmu-miR-674-5p, mmu-miR-882, mmu-miR-486a-5p, mmu-miR-3473a, mmu-miR-5133, mmu-miR-1960, mmu-miR-302d-3p, mmu-miR-129-2-3p, mmu-miR-590-3p, mmu-miR-126a-5p, mmu-miR-23b-5p, mmu-miR-493-3p, mmu-miR-338-5p, mmu-miR-292a-5p,
mmu-miR-339-5p, mmu-miR-677-5p, mmu-miR-140-5p, mmu-let-7e-5p, mmu-miR-3077-3p, mmu-miR-223-3p, mmu-miR-362-3p, mmu-miR-124-3p, mmu-miR-9-5p, mmu-miR-340-5p, mmu-miR-582-5p, mmu-miR-1903, mmu-miR-654-3p, mmu-miR-665-3p, mmu-miR-328-3p, mmu-miR-149-5p, mmu-miR-22-3p, mmu-miR-331-3p, mmu-miR-129-1-3p, mmu-miR-876-5p, mmu-miR-155-5p, mmu-miR-3471, mmu-miR-546, mmu-miR-712-5p, mmu-miR-3100-3p,
mmu-miR-741-3p, mmu-miR-19b-3p, mmu-miR-136-5p, mmu-miR-484, mmu-miR-3470a, mmu-miR-3065-5p, mmu-miR-532-3p, mmu-miR-10a-5p, mmu-miR-5100, mmu-miR-505-5p, mmu-miR-150-5p, mmu-miR-335-5p, mmu-miR-30e-5p, mmu-miR-31-5p, mmu-miR-3087-3p, mmu-miR-451a, mmu-miR-3106-5p, mmu-miR-181a-5p, mmu-miR-302a-3p, mmu-miR-29a-3p, mmu-let-7g-5p, mmu-miR-3089-5p, mmu-miR-17-5p, mmu-miR-129-5p, mmu-miR-693-3p,
mmu-miR-1897-5p

microRNA set: immune response (GO:0006955)
